MP:0002058 neonatal lethality
Mus musculus, Enrichr library MGI Mammalian Phenotype 2017

Set type: genes associated with a phenotype

Genes (28):
Abhd5, Adamtsl2, Agrn, Akap6, Chrna1, Dclre1b, Dlk1, Dlx2, F10, Fgfr2, Gdf11, Hoxa3, Kdm6b, Kif26b, Nedd4, Nek8, Oca2, Osr2, Pou4f1, Prrx1, Ptbp2, Ptger4, Ret, Ripk1, Rln1,
Runx1, Sim1, Wnt9b
